Organism: Homo sapiens
Source: Harmonizome dataset CTD Gene-Disease Associations
Set type: disease
Association: gene-disease associations by manual literature curation
Measurement: association by literature curation

Genes (1213):
PDK4, PSMB5, TAP1, RALBP1, PLA2G2A, COX5B, RTN1, TUBA1A, CALR, PPAT, DCN, TLE5, PDHA1, CTSC, GSTA1, FGF1, HK2, HK1, IGF1, EGR2, ZEB1, RGCC, IL1A, IL1B, SOD2,
STAT5A, RAB5A, PEBP1, PFKM, TMED2, F2RL1, NPTN, HMGCS2, CAMK2D, JAK2, KLF4, GCH1, HSPA1A, TNF, BMAL1, EDN1, IGFBP3, RSAD2, GNA12, NPPA, ELN, HMOX1, TMPO, CANX, MAPK14,
AK1, CDH2, HLA-E, ALDH6A1, GHR, ACTB, VCAM1, NOS3, ADM2, SLC8A1, FEV, GSTP1, HMGB1, PYGB, PGM1, GATM, RAB7A, ZFP36, ICAM1, SPARC, CIRBP, AREG, PRDX6, CD38, CD36,
CEBPD, RHOC, GK, PFKFB3, MAP3K8, FGF2, VEGFA, NR4A1, RYR2, P4HB, RXRG, UGCG, ATP1A1, IL6ST, ENSA, TFRC, MX1, RLN3, CRP, CRK, C1QB, CTTNBP2, BHLHE40, CXCL2, SNAP23,
DLAT, FABP5, MSN, SULT1A1, KCNJ8, HADHA, CCL2, CCL3, CCL4, GSTM2, CPT1B, TNNT2, PDLIM5, HGF, RAB12, RAB1B, ADIPOQ, ADRB2, UQCRFS1, CX3CL1, JUNB, KITLG, PPP3R1, SLC6A6, MAPRE1,
GCLC, DNM1L, EIF2AK3, EIF2A, NUCLEOLIN, CES3, FEZ2, ACOT2, POMC, PTPRA, TLE4, IRF1, AGT, GAS5, MEOX2, PRKCE, RPL17, IL6, GDF15, ID3, ID1, PPM1B, NFKBIA, SOCS3, PPP2CA,
HIVEP2, GYG1, TXNRD1, KDR, CCND1, CCND2, F3, HSPA2, HSPA9, IFNGR1, ADRB1, NEDD4, DUSP6, DUSP1, CXCL10, APLP2, CLEC10A, GBP2, PDE4B, ALDOA, SELE, SELP, REN, CASP3, NOS2,
FOS, MAPK1, BCL2, MAPK3, CAT, BAX, TGFB1, FAS, TP53, PTGS2, IL10, AKT1, NFKB1, CASP9, SERPINE1, BCL2L1, CYP3A4, ABCB1, MMP2, COL1A1, EGR1, JUN, FASLG, MMP9, INS,
ABCC1, CASP8, RELA, NPPB, PRKCD, MAPK8, CYCS, IFNG, GFAP, SOD1, MYC, BDNF, CCN2, DDIT3, G6PD, TH, TNFSF10, FN1, CYP1A2, CXCL8, ADRB3, LEP, CCL5, HSPB1, ATP2A2,
CDKN1A, SLC22A2, MPO, CALCA, CASP7, AVP, EGFR, TLR4, NR3C1, ACE, ACTA2, CEBPB, TIMP1, MYH7, STAT3, GAL, CREB1, PPARGC1A, PRL, CYBA, CYP2E1, F2, IL4, PARP1, IL12B,
PCNA, GSK3B, COL3A1, SPP1, ALB, KCNH2, IL2, NGF, MAP2K1, CYP2D6, PLAT, CTNNB1, CXCL1, CYP3A5, CRH, GSR, HSPA5, PPARA, BIRC3, CYP2C9, PPARG, PER2, GPX1, BAK1, CYP1A1,
CASP6, ODC1, SLC22A3, GADD45A, GCLM, BBC3, NOS1, ADORA1, NFE2L2, CAV1, ABCC2, CD14, BECN1, IGF1R, PTGS1, MAPK9, EDNRB, NPY, PDGFB, BNIP3, CDKN1B, TNFAIP3, HSPA8, CDK2, CD40LG,
NUPR1, HIF1A, CFTR, IKBKB, PER1, ABCC4, TAC1, THBS1, OXT, NQO1, GNAS, CTSB, MT1A, GJA1, CLU, HSPD1, MTOR, BID, CFLAR, MCL1, CD44, HOMER1, S100A9, THY1, BDKRB2,
CREM, AKT2, COL1A2, ATF2, EIF4EBP1, MAOA, ITPR1, CASP1, MMP1, ATF3, CSF2, NCF1, SGK1, SLC22A1, TOP2A, CYP1B1, BAD, LHB, ARRB2, IL12A, ADM, RB1, F2R, SLC2A3, STAT1,
HMGCS1, XDH, MT2A, ID2, GSTM1, HRAS, GH1, ANGPT1, RRM2, PRKCA, TIMP2, SRC, MMP3, ANXA4, CTSD, RPS6KB1, HDAC1, CKB, HSP90AA1, HMGB2, TNFRSF10B, TGFB2, CASP2, FOXO1, ERP29,
CAPN2, TGFBR2, CDH1, NOX4, B2M, RGS2, NR1I2, MSMO1, UGT1A1, PENK, PKM, PRKCB, APOE, COL4A1, CXCR4, BIRC5, EPO, GPX2, ACHE, PTK2, RAF1, APEX1, ADRA1D, RAC1, CKM,
UCHL1, CDK1, TRAF2, FKBP5, MAP2K2, CTSL, SLC29A1, NFATC3, XIAP, KDM4B, ACO2, ALAD, TNFRSF1A, ADRA1B, ESR1, ALDH1A1, BMP7, GATA4, ITGAM, GADD45G, ABCG2, TUBB, ELK1, S100A4, TNFSF9,
SFTPB, RELB, BRCA1, CP, ME1, LIF, SLC22A4, IL18, H2AX, IL5, UCP1, BCL3, SERPINE2, ABCC3, SNCA, GABRA1, CCNE1, RPL6, RAMP2, PLAUR, ERBB2, E2F1, KLHL24, TRIB3, HINT1,
LCN2, GSTM3, INSR, NFIL3, CYBB, AGTR1, LDLR, UGT1A6, C3, FKBP1B, SCNN1A, BCL2L11, BIRC2, CASP12, JAK1, SYP, OAT, KCND2, IER3, BMP4, PPP3CA, CYP2C8, ANGPTL4, SRXN1, NFKBIZ,
FOSL1, ANXA1, TNFAIP6, CDK4, TYMP, AIFM1, ARRB1, IGFBP5, COL18A1, SLC22A5, GUCY1B1, PPP1R15A, PRNP, HSF1, IL1RN, NFE2L1, EDNRA, DIABLO, VWF, CHAC1, APOA1, HDAC4, GNAI2, ST13, GAD1,
GCG, TSC22D3, HERPUD1, PLA2G4A, CD40, RUNX2, KLF5, XBP1, DBH, AXL, CD47, S100A8, MT1X, TNFRSF11B, ADRA2A, PLCG1, COMT, LEPR, CHEK1, MAPK10, TXN, FOSL2, DUSP5, ACADM, S100A11,
GPT, ATF5, ACACA, APOB, TERT, YWHAE, VASP, PHGDH, AQP1, CASP4, ADCY6, TPP2, HPSE, UCP2, ASNS, CAMK2A, PDIA3, MAP2K6, PRKAA1, RAMP1, GOT2, IRS1, CCN1, LPL, F7,
FOXO3, CCND3, ATP5F1B, MGST1, SQLE, CXCL12, POR, IER5, SLC3A2, LOX, MYL2, XRCC3, TUBA4A, PTEN, CHEK2, GPX3, LBP, CYP2C19, CXCL5, DRD1, HSP90B1, EIF5, NR2F1, RPS6, SESN1,
SLC12A2, VIM, SRM, SIVA1, NFKB2, CCNA2, CEBPA, TSHB, CD63, GPAM, PKNOX2, GSN, ELOVL6, IL2RA, PLPP1, MCAM, CYP19A1, IGFBP1, PECAM1, ITGB1, ARG2, GEM, S100P, SP1, MGMT,
APAF1, SMAD3, CDC20, SOX9, FYN, TUBA1B, PSMC6, CD4, RHOA, RGS17, CHRM5, PBX2, CPT1A, MDM2, PPIB, CD55, IGFBP4, MFGE8, EIF2S1, ABCC5, TF, PMAIP1, MAP1LC3B, ABL1, TNNI3,
CALU, MKNK2, SCD, PHLDA1, FSHB, DKK1, GDNF, FABP1, TLR2, SLPI, INHBA, CYB5A, GRK5, IL17A, MKI67, SLC2A1, XRCC5, SOCS1, RASD1, TAGLN, FLT1, APP, INHA, DBN1, SQSTM1,
DNMT1, PKLR, SERPINH1, AQP3, FOSB, TUBB4B, IGF2, TRIM2, CACNA1C, CTH, RBPMS, MARCKS, ERN1, GUSB, CSF1, AGTR2, BIK, CEACAM1, SOD3, FGFR2, GAPDH, BAG3, CDKN2C, LTF, NFATC4,
REL, NBN, SPON1, FDFT1, MAP3K5, NR3C2, CD86, SLC2A2, MYH6, VCAN, CD8A, INSIG1, SLC2A4, PLAU, RASSF1, KLF6, HSPA1B, AHR, PHYH, PRKACA, CCT2, PIGA, EGF, G6PC1, SLC6A2,
MAPK7, GSTA4, CYP2B6, CREBBP, CSRP3, SLC11A2, CLDN4, ACTA1, NDRG1, CCNB1, UNG, ATP5F1A, WT1, CDH11, PAFAH1B1, IFITM1, TGFB3, HPCA, KPNA2, PRC1, SREBF1, DRD2, PCK1, EPHX1, FBN1,
SELL, ACKR3, IDH3A, ARG1, PLCD4, FPR1, RGS4, NTRK2, TANK, OAS1, ADORA2A, PSMC4, UBC, SLC1A3, ABCB11, PPP3CB, ORM1, CD151, ACOT7, STAR, EREG, MYL9, BTG2, MAPT, DCAF8,
RAMP3, EEF1G, TNFRSF1B, HTR1A, ATF4, STIP1, DES, PDIA4, PDGFRA, EHMT2, TNFSF4, NOX1, TFDP1, ACTG2, ATM, MAP2, SMAD7, PRKCZ, NR1H3, EPRS1, SLC39A11, HTR3A, ARNT, PDCD5, NPR1,
RSRP1, FGA, MAP3K1, NAMPT, ARC, SCARB1, KNG1, CPE, SMOX, TSC2, EFNB2, SAA1, XRCC1, SPHK1, TGFA, DDIT4, XRCC6, COPE, EIF4B, FABP4, PDIA6, EIF4E, ADAM17, ASAH1, ADD3,
GADD45B, FTH1, ADRA1A, CD68, PRIM2, CLIC1, ARF1, FKBPL, CDKN1C, SLC7A11, GAMT, STAT6, GPNMB, PLG, IDI1, PGR, TACC3, SYK, PSMB6, BIN1, FDX1, FCGR2A, GZMA, PRLR, EZR,
PPP1R1B, CYP11A1, ALAS1, TK1, SLC16A1, TFPI, SLC14A2, MR1, NBR1, GNAZ, THBD, LDHB, ALDH2, CALM1, TGFBR1, HMOX2, GCNT2, GSK3A, NNT, HTRA2, GRN, ATG12, HADH, TPM1, ATP7A,
FGF9, EIF5A, ECH1, CDC42, PMP22, CALM2, KCNMA1, GHRL, MYD88, PDYN, NPM1, PTP4A1, WIF1, PLCD1, MMP16, TCF7, PTPRR, OPRM1, ADIPOR2, PRDX2, GAP43, STOM, STAT5B, UBB, PLD1,
ITGB3, FHL1, FST, FABP3, SMTN, COL15A1, PIM3, FOXF2, ELF2, MIF, PI4KB, IL15RA, LAMB1, EMP3, H19, OLR1, SDC2, TPI1, JUND, BOK, RGS3, GPAT3, ILK, UROD, DUSP4,
PIK3R1, FGG, PHB1, SNAPC1, POU5F1, PTX3, TBX3, PSMD12, PDGFRB, HBEGF, LAMC1, TP53INP1, EIF4A2, CCNG2, CD81, SEC31A, AKR1B1, NT5E, NES, CAPN1, ERCC5, ADORA3, GFRA1, IRF9, HSD11B1,
FOLR1, GLS, MAFF, SYT5, CPN1, CDC14B, VEGFB, CCN4, NRN1, PSMB2, FECH, KRAS, ANXA6, RRM2B, TDO2, CAMK4, CYP2S1, OGG1, MECOM, PIR, KIF23, SMAD2, CDC25C, SLC6A4, KIF15,
ASPH, ANGPT2, GSTT1, SERPINB8, SFN, ADA, NUCKS1, MAOB, STMN1, FASN, EYA2, SPEG, CD74, KIFC1, MELK, RPS19, HSD11B2, LYPLA1, GNAO1, MACF1, PRKDC, NEFM, LITAF, CDC6, RARA,
EPHX2, BTG3, CAPG, PLK4, P4HA1, CNIH2, KRT18, SDC4, EFNA1, AIF1L, REG3G, SHANK2, HNRNPAB, SLC47A1, PDLIM2, XAF1, PAK2, ITPR2, IFRD1, CITED2, CDKN2A, C5, UBE2C, PSMB3, NINJ1,
IRAK1, CPS1, BCL6, SLC19A1, NME1, NTS, PRKCI, ZYX, DPYD, FGFR1OP2, CELSR3, CCNG1, EMP1, AURKA, GGT1, ITGB5, CALB1, COL5A2, TCP1, KEAP1, VTI1A, ADRA2C, FUBP1, KCNA5, ACTR3,
SLC15A2, HSPE1, EEF2, NFKBIB, NTF3, MMP7, HPRT1, TOP1, PSMB1, UGDH, MME, PFKFB4, LTBR, CD274, TNFRSF12A, MBP, GRIN2B, TSC22D1, FMO1, PTCH1, LPAR1, PLTP, CAMK2B, BDKRB1, SLC22A7,
ERBB3, DNMT3B, TXNIP, KRT8, MMP14, CDC25A, SLC20A1, PSMC5, GAS6, NID2, SCNN1B, TCF3, DPYSL3, OXCT1, PCBP3, CYC1, AHCTF1, TRIM15, NR4A2, PGD, PTK2B, SLC22A8, PTPN11, IL23A, MAP2K4,
ADH1A, MVP, ITGAL, FXYD5, SET, GBP1, GATA3, ITGA2, KCNA1, PITPNA, NPEPPS, SLC30A3, LIPE, RPS9, JADE1, SNU13, NOL3, HNRNPA1, CTTN, FBLN2, TCF7L2, SULT2A1, NKAIN1, PCSK7, ALAS2,
KIF1B, NR2F2, MIR21, EEF1A1, GSTO1, RBP1, SLC30A1, IL1R1, SMARCC1, IGF2BP3, GFI1, VDR, YES1, NDUFS2, RPN1, TXN2, BUB1, PINK1, RPL7, TFAP2A, ECE1, CA12, FSCN1, DICER1, TMT1A,
RUNX3, S100B, VDAC1, TJP1, CCL7, PDK1, PDCD4, MT3, LYN, CEBPG, ARHGDIA, H6PD, FANCI, PLD2, RPA2, ABHD4, CLDN7, STAT4, KCNA3, KCNJ4, KCND3, ADCY2, SCUBE2, PPP5C, CA4,
ENO3, CSF1R, PF4, TUBB6, CRYAB, RCAN1, ABCA1, CTF1, OGA, TPP1, CRIP2, DBF4, PPARD, CES2, GGPS1, RPS12, MKLN1, AHCYL1, IFNAR2, ENO1, EGLN3, COL2A1, MGLL, PRPF6, B3GALNT2,
ACVR1B, VLDLR, DHCR24, EGR3, ETS2, PDE5A, LPIN1, ALPP, FAM20C, NDUFA13, STK4, RPLP1, ADAMTS4, LTBP2, SMC3, SORBS1, SERINC3, DDB2, AGR2, REV1, KAT2B, RBM5, COL4A2, CDKN3, ANXA3,
WNT4, FEN1, NDRG2, DNAJC3, HSPH1, KLF9, CDC25B, YWHAQ, MRAS, KLK1, SRGN, TNFSF11, LDHA

Set: Myocardial Ischemia
Thickening and loss of elasticity of the CORONARY ARTERIES, leading to progressive arterial insufficiency (CORONARY DISEASE).. Pathological processes of CORONARY ARTERIES that may derive from a congenital abnormality, atherosclerotic, or non-atherosclerotic cause.|Narrowing of the coronary arteries due to fatty deposits inside the arterial walls.|An imbalance between myocardial functional requirements and the capacity of the CORONARY VESSELS to supply sufficient blood flow. It is a form of MYOCARDIAL ISCHEMIA (insufficient blood supply to the heart muscle) caused by a decreased capacity of the coronary vessels. (Experimental Factor Ontology, EFO_0000378)
Link: http://ctdbase.org/detail.go?type=disease&acc=MESH:D017202
